# growth hormone secretion (GO:0030252)

Organism: Mus musculus
Source: miEAA, GO Annotations indirect mature

microRNAs (3):
mmu-miR-124-3p, mmu-miR-362-5p, mmu-miR-153-3p
